Dividing cells, Liver
Mus musculus, singleCellBase

Papers: Landscape of Intercellular Crosstalk in Healthy and NASH Liver Revealed by Single-Cell Secretome Gene Analysis
Tissue: Liver

Markers, PMID 31398325 (1):
Top2a
